# PMC6831824-mmc7.csv--IRF4 IRF4

Organism: Homo sapiens
Source: Enrichr library Rummagene transcription factors
Set type: gene sets mined from supplementary tables of open-access papers
Resource: https://rummagene.com/

Genes (197):
GLCCI1 ENO3 EXTL3 EGLN3 DDR1 INTS4 FLT3LG ERCC5 IFT74 CXCL10 GAP43 CTTN HEMK1 FOXP1 GEMIN6 GALM DUSP1 ETV6 CRADD EVI2B ECHDC1 GPHN EBI3 INHBA FURIN
CTNNA1 EIF2AK2 EDEM2 GKAP1 GLIPR1 INPP1 H3C14 GSTM1 GBP2 HIF1A ESYT1 IL24 IRF1 FRMD4B IL15RA GNPDA1 IFT57 DPP4 GPR65 DST H3C2 C1QTNF12 DERA GPR146 ELK3
DAP CRTC3 HDAC7 EIF4E3 CTLA4 IL6ST CYP11A1 GALC GYS1 IL2RB H3C13 FLNA EVI2A EHD4 GEM DCLK1 GAS2 FNDC3A FKBP1C CREM IGFBP4 GLOD4 ELOVL6 CELF2 IL1RN
CTSS DNMT3A NCS1 INPP4A DNAAF4 GBP3 GBP1 GADD45A DUSP2 FAP DGUOK GSTM5 FYB1 NIBAN1 IL17A HMGCS1 FOXO1 GNB4 ERMP1 CXCL13 CRIP1 IKZF4 IL2 HLCS CREB3L2
IRAK1BP1 ETS1 NIBAN2 GALNT7 IRF2 HERC4 GMFG GPSM2 IER5 EVL IKBKE IGF2BP3 CASTOR2 CYSLTR1 GIMAP7 FLOT1 GOLM1 CNOT6L DCPS GMFB ERC1 GLRX IFNG FASLG GATA3
CYTH3 CYB5A GBE1 FAS FUT8 IL2RA IL3 GLIPR2 IER3 EXT1 CASTOR3P HIPK2 CRABP2 SMARCA4 CRTAM IFI30 GCH1 CYP1B1 FBXO4 FHL2 ICOS EEIG1 CTSW H3C15 EMP1
GSN IQGAP2 CRYBG3 IL21 HPCAL1 EHD3 CXCR5 IGFBP7 IL12RB2 FTH1 IL10 GRN FAM111A HBEGF FLOT2 CPD GRHL1 GADD45G FUT7 DUSP6 FLNB GNA13 IL9 CRMP1 FKBP1A
ESPN ERGIC1 HMGN3 CXCR4 FAM117B IFNGR2 ELL2 DTWD1 ID2 EOMES DAZAP2 IRF8 EFEMP2 IL1R1 CCN1 IL4R CXCR3 SMAD2 GATM FEZ2 ECM1 RETREG1

Study: PMC6831824
